# regulation of blood pressure (GO:0008217)

Organism: Homo sapiens
Source: miEAA, GO Annotations indirect mature

microRNAs (698):
hsa-miR-892c-5p hsa-miR-30a-5p hsa-miR-873-5p hsa-miR-6127 hsa-miR-222-5p hsa-miR-527 hsa-miR-6508-5p hsa-miR-6727-3p hsa-miR-550a-3-5p hsa-miR-524-5p hsa-miR-4697-5p hsa-miR-335-3p hsa-miR-26b-5p hsa-miR-6861-5p hsa-miR-543 hsa-miR-660-3p hsa-miR-106b-5p hsa-miR-1236-5p hsa-miR-6731-5p hsa-miR-200a-5p hsa-miR-887-5p hsa-miR-6845-3p hsa-miR-101-3p hsa-miR-425-5p hsa-miR-27a-3p
hsa-miR-516b-5p hsa-miR-512-3p hsa-miR-6733-3p hsa-miR-655-5p hsa-miR-548aj-5p hsa-miR-150-5p hsa-miR-642a-5p hsa-miR-379-3p hsa-miR-5705 hsa-miR-6816-3p hsa-miR-648 hsa-miR-590-3p hsa-let-7d-5p hsa-miR-3149 hsa-miR-8085 hsa-miR-6870-5p hsa-miR-211-5p hsa-miR-4465 hsa-miR-663b hsa-miR-4755-5p hsa-miR-93-5p hsa-miR-365b-3p hsa-miR-502-3p hsa-miR-6871-3p hsa-miR-4778-3p
hsa-miR-1470 hsa-miR-6504-3p hsa-miR-4689 hsa-miR-4633-3p hsa-miR-146a-5p hsa-miR-25-3p hsa-miR-3614-3p hsa-miR-6890-5p hsa-miR-145-5p hsa-miR-146b-3p hsa-miR-544a hsa-miR-6873-5p hsa-miR-6509-5p hsa-miR-638 hsa-miR-4641 hsa-miR-125b-1-3p hsa-miR-4433a-3p hsa-miR-3913-5p hsa-miR-3121-3p hsa-miR-551b-5p hsa-miR-4764-5p hsa-miR-340-5p hsa-miR-875-5p hsa-miR-576-3p hsa-miR-339-5p
hsa-miR-4756-3p hsa-miR-1228-5p hsa-miR-219b-3p hsa-miR-371a-5p hsa-miR-6077 hsa-miR-186-3p hsa-miR-5590-3p hsa-miR-548g-5p hsa-miR-4646-3p hsa-miR-501-3p hsa-miR-6780a-5p hsa-miR-455-3p hsa-miR-6742-3p hsa-miR-137-3p hsa-miR-6868-3p hsa-miR-3646 hsa-miR-1306-5p hsa-miR-331-5p hsa-miR-4500 hsa-miR-4723-5p hsa-miR-5088-3p hsa-miR-7110-3p hsa-miR-17-3p hsa-miR-6893-5p hsa-miR-199b-3p
hsa-miR-4653-3p hsa-miR-23b-3p hsa-miR-6735-5p hsa-miR-6883-5p hsa-miR-556-3p hsa-miR-548t-3p hsa-miR-558 hsa-miR-26a-5p hsa-miR-4284 hsa-miR-6783-5p hsa-miR-1179 hsa-miR-3123 hsa-miR-8073 hsa-miR-4633-5p hsa-miR-4638-3p hsa-miR-7162-3p hsa-miR-5186 hsa-miR-942-3p hsa-miR-4751 hsa-miR-6888-5p hsa-miR-6513-5p hsa-miR-142-5p hsa-miR-7-5p hsa-miR-200c-3p hsa-miR-6747-5p
hsa-miR-4741 hsa-miR-623 hsa-miR-614 hsa-miR-629-5p hsa-miR-4324 hsa-miR-4803 hsa-miR-5004-5p hsa-miR-3667-3p hsa-miR-375-3p hsa-miR-378j hsa-miR-1245b-3p hsa-miR-6088 hsa-miR-181c-5p hsa-miR-6736-3p hsa-miR-3689a-3p hsa-miR-342-3p hsa-miR-3659 hsa-miR-552-3p hsa-miR-5787 hsa-miR-624-3p hsa-miR-4327 hsa-miR-4695-3p hsa-miR-4457 hsa-miR-6817-3p hsa-miR-4692
hsa-miR-8080 hsa-miR-548as-3p hsa-miR-361-5p hsa-miR-1302 hsa-miR-936 hsa-miR-378a-3p hsa-miR-25-5p hsa-miR-5682 hsa-miR-3202 hsa-miR-625-5p hsa-miR-6879-5p hsa-miR-3148 hsa-miR-329-3p hsa-miR-6731-3p hsa-miR-665 hsa-miR-1247-3p hsa-miR-4650-3p hsa-let-7f-5p hsa-miR-3689b-5p hsa-miR-34a-5p hsa-miR-3689e hsa-miR-4753-3p hsa-miR-301b-5p hsa-miR-4662a-5p hsa-miR-4272
hsa-miR-6783-3p hsa-miR-4794 hsa-miR-153-5p hsa-miR-3150b-3p hsa-miR-150-3p hsa-miR-944 hsa-miR-626 hsa-miR-6737-5p hsa-miR-5006-3p hsa-miR-1292-3p hsa-miR-6072 hsa-miR-6780b-5p hsa-miR-301a-5p hsa-miR-633 hsa-miR-204-5p hsa-miR-637 hsa-miR-3941 hsa-miR-4765 hsa-miR-20b-5p hsa-miR-4664-5p hsa-miR-3132 hsa-miR-744-5p hsa-miR-4302 hsa-miR-4684-3p hsa-miR-548ap-3p
hsa-miR-6799-3p hsa-miR-6892-3p hsa-miR-376b-5p hsa-miR-6779-5p hsa-miR-192-5p hsa-miR-374a-3p hsa-miR-616-5p hsa-miR-4736 hsa-miR-3916 hsa-miR-6848-5p hsa-miR-3173-5p hsa-miR-4665-5p hsa-miR-632 hsa-miR-4683 hsa-miR-6505-3p hsa-miR-130a-3p hsa-miR-4721 hsa-miR-421 hsa-miR-24-3p hsa-miR-4713-5p hsa-miR-4298 hsa-miR-4657 hsa-miR-520d-5p hsa-miR-8053 hsa-miR-142-3p
hsa-miR-30c-2-3p hsa-miR-124-3p hsa-miR-6892-5p hsa-miR-5692a hsa-miR-539-5p hsa-miR-7154-5p hsa-miR-759 hsa-miR-215-5p hsa-miR-30b-3p hsa-miR-506-5p hsa-miR-148a-3p hsa-miR-4446-3p hsa-miR-3690 hsa-miR-450a-1-3p hsa-miR-8067 hsa-miR-6124 hsa-miR-3124-3p hsa-miR-3125 hsa-miR-2116-3p hsa-miR-4659b-3p hsa-miR-1228-3p hsa-miR-6717-5p hsa-miR-539-3p hsa-miR-4271 hsa-miR-4434
hsa-miR-379-5p hsa-miR-4738-5p hsa-miR-6797-5p hsa-miR-1273h-5p hsa-miR-30a-3p hsa-miR-4476 hsa-miR-662 hsa-miR-4698 hsa-miR-500a-3p hsa-miR-16-5p hsa-miR-19a-3p hsa-miR-526b-3p hsa-miR-7976 hsa-miR-6844 hsa-miR-346 hsa-miR-4516 hsa-miR-671-5p hsa-miR-27b-5p hsa-miR-3929 hsa-miR-1468-3p hsa-miR-1976 hsa-miR-5195-3p hsa-miR-128-2-5p hsa-miR-6512-3p hsa-miR-6758-3p
hsa-miR-6741-3p hsa-miR-3942-3p hsa-miR-1250-3p hsa-miR-125b-5p hsa-miR-4742-5p hsa-miR-3135b hsa-miR-6874-5p hsa-miR-1252-5p hsa-miR-874-3p hsa-miR-4723-3p hsa-miR-6859-5p hsa-miR-3974 hsa-miR-6851-5p hsa-miR-6876-5p hsa-miR-644a hsa-miR-532-3p hsa-miR-4757-5p hsa-miR-3689a-5p hsa-miR-4747-5p hsa-miR-1304-3p hsa-miR-4632-5p hsa-miR-1275 hsa-miR-340-3p hsa-miR-3681-3p hsa-miR-1297
hsa-miR-4786-3p hsa-miR-6818-3p hsa-miR-6839-5p hsa-miR-3129-5p hsa-miR-6849-5p hsa-miR-6852-5p hsa-let-7i-5p hsa-miR-548p hsa-miR-1237-5p hsa-miR-3605-5p hsa-miR-200b-5p hsa-miR-20a-5p hsa-miR-6771-3p hsa-miR-940 hsa-miR-3689c hsa-miR-199a-3p hsa-miR-5571-5p hsa-miR-6884-5p hsa-miR-202-3p hsa-miR-485-3p hsa-miR-6827-3p hsa-miR-6809-3p hsa-miR-664a-5p hsa-miR-4684-5p hsa-miR-27b-3p
hsa-miR-30d-3p hsa-miR-10a-3p hsa-miR-9-5p hsa-miR-7843-5p hsa-miR-6812-5p hsa-let-7e-5p hsa-miR-1237-3p hsa-miR-296-5p hsa-miR-3165 hsa-miR-6891-3p hsa-miR-5092 hsa-miR-764 hsa-miR-383-3p hsa-miR-519d-5p hsa-miR-377-3p hsa-miR-3944-5p hsa-miR-615-3p hsa-miR-6803-5p hsa-miR-199b-5p hsa-miR-23c hsa-miR-17-5p hsa-miR-603 hsa-miR-5702 hsa-miR-133a-5p hsa-miR-3914
hsa-miR-29a-3p hsa-miR-3613-3p hsa-miR-92a-3p hsa-miR-4660 hsa-miR-4722-3p hsa-miR-3120-5p hsa-miR-373-5p hsa-miR-4782-5p hsa-miR-1283 hsa-miR-6819-5p hsa-miR-661 hsa-miR-6747-3p hsa-miR-570-3p hsa-miR-3662 hsa-miR-4282 hsa-miR-146a-3p hsa-miR-4697-3p hsa-miR-3130-3p hsa-miR-1229-5p hsa-miR-335-5p hsa-miR-410-3p hsa-miR-6880-5p hsa-miR-6130 hsa-miR-6856-5p hsa-miR-7111-5p
hsa-miR-29b-3p hsa-miR-4531 hsa-miR-1271-3p hsa-miR-5703 hsa-miR-4781-5p hsa-miR-4254 hsa-miR-6871-5p hsa-miR-128-3p hsa-miR-6086 hsa-miR-874-5p hsa-miR-5010-5p hsa-miR-5196-5p hsa-miR-6808-5p hsa-miR-6765-5p hsa-let-7a-5p hsa-miR-4319 hsa-miR-376c-5p hsa-miR-7109-5p hsa-miR-7160-5p hsa-miR-1913 hsa-miR-6516-5p hsa-miR-6832-3p hsa-miR-133b hsa-miR-6734-3p hsa-miR-548x-5p
hsa-miR-3122 hsa-miR-4731-5p hsa-miR-5100 hsa-miR-5196-3p hsa-miR-483-3p hsa-miR-6861-3p hsa-miR-583 hsa-miR-3190-3p hsa-miR-6500-5p hsa-miR-4804-3p hsa-miR-1343-3p hsa-miR-3689f hsa-miR-3689b-3p hsa-miR-6507-5p hsa-miR-6753-5p hsa-miR-433-3p hsa-miR-6769b-3p hsa-miR-7108-5p hsa-miR-485-5p hsa-miR-4537 hsa-miR-1265 hsa-miR-4714-3p hsa-miR-488-3p hsa-miR-23a-3p hsa-miR-152-3p
hsa-miR-6840-3p hsa-miR-4722-5p hsa-miR-4770 hsa-miR-1249-5p hsa-miR-518a-5p hsa-miR-125b-2-3p hsa-miR-885-5p hsa-miR-513a-3p hsa-miR-4690-5p hsa-miR-2276-5p hsa-miR-6826-5p hsa-miR-6878-5p hsa-miR-1263 hsa-miR-1307-3p hsa-miR-324-3p hsa-miR-503-3p hsa-miR-4445-3p hsa-miR-4505 hsa-miR-4514 hsa-miR-550a-5p hsa-miR-1304-5p hsa-miR-2115-5p hsa-miR-3159 hsa-miR-6090 hsa-miR-8485
hsa-miR-6131 hsa-miR-377-5p hsa-miR-7846-3p hsa-miR-4424 hsa-miR-2276-3p hsa-miR-548aa hsa-miR-6515-5p hsa-miR-6744-3p hsa-miR-6829-3p hsa-miR-6791-3p hsa-miR-181c-3p hsa-miR-5689 hsa-miR-221-5p hsa-miR-7151-3p hsa-miR-197-5p hsa-miR-4510 hsa-miR-6771-5p hsa-miR-4735-5p hsa-miR-877-5p hsa-miR-4659a-3p hsa-miR-18a-3p hsa-miR-3689d hsa-miR-6877-5p hsa-miR-6756-3p hsa-miR-4488
hsa-miR-4775 hsa-miR-5586-3p hsa-miR-608 hsa-miR-143-3p hsa-miR-4678 hsa-miR-7153-5p hsa-miR-6785-5p hsa-miR-548f-5p hsa-miR-491-3p hsa-miR-4738-3p hsa-miR-5591-3p hsa-miR-4675 hsa-miR-21-3p hsa-miR-548c-3p hsa-miR-342-5p hsa-miR-145-3p hsa-miR-4802-3p hsa-miR-4458 hsa-miR-6720-5p hsa-miR-302f hsa-miR-561-5p hsa-miR-7847-3p hsa-miR-125a-5p hsa-miR-372-5p hsa-miR-5191
hsa-miR-505-3p hsa-miR-4325 hsa-miR-942-5p hsa-miR-5192 hsa-miR-548aw hsa-miR-4728-5p hsa-miR-6724-5p hsa-miR-4797-5p hsa-miR-3180-5p hsa-miR-7159-3p hsa-miR-19b-3p hsa-miR-520a-5p hsa-miR-1197 hsa-let-7c-5p hsa-miR-3144-3p hsa-miR-128-1-5p hsa-miR-3127-3p hsa-miR-4433b-5p hsa-miR-4725-3p hsa-miR-4495 hsa-miR-100-3p hsa-miR-3681-5p hsa-miR-6749-3p hsa-miR-937-5p hsa-miR-6799-5p
hsa-miR-5582-5p hsa-miR-149-3p hsa-miR-6089 hsa-miR-125a-3p hsa-miR-569 hsa-miR-450b-3p hsa-miR-7106-3p hsa-miR-130a-5p hsa-miR-130b-3p hsa-miR-6773-5p hsa-miR-4784 hsa-miR-8055 hsa-miR-4436b-3p hsa-miR-4638-5p hsa-miR-1343-5p hsa-miR-206 hsa-miR-939-3p hsa-miR-199a-5p hsa-miR-3663-5p hsa-miR-651-3p hsa-miR-6780b-3p hsa-miR-4289 hsa-miR-525-5p hsa-miR-670-3p hsa-miR-3606-3p
hsa-miR-6134 hsa-miR-6079 hsa-miR-3665 hsa-miR-6770-5p hsa-miR-3915 hsa-miR-4525 hsa-miR-181a-5p hsa-miR-1827 hsa-miR-4668-5p hsa-miR-4752 hsa-miR-636 hsa-miR-6129 hsa-miR-6758-5p hsa-miR-3183 hsa-miR-216a-3p hsa-miR-3651 hsa-miR-6846-5p hsa-miR-4793-3p hsa-miR-5706 hsa-miR-30c-1-3p hsa-miR-494-3p hsa-miR-132-3p hsa-miR-6858-5p hsa-miR-1252-3p hsa-miR-4753-5p
hsa-miR-4720-3p hsa-miR-3671 hsa-miR-4704-3p hsa-miR-1287-5p hsa-miR-4780 hsa-miR-1911-3p hsa-miR-4288 hsa-miR-4709-5p hsa-miR-6069 hsa-miR-4469 hsa-miR-6499-3p hsa-miR-185-5p hsa-miR-4478 hsa-miR-6757-5p hsa-miR-4446-5p hsa-miR-5697 hsa-miR-1224-5p hsa-miR-4708-5p hsa-let-7b-5p hsa-miR-6887-3p hsa-miR-183-3p hsa-miR-541-5p hsa-miR-6760-5p hsa-miR-5189-3p hsa-miR-513b-5p
hsa-miR-6873-3p hsa-miR-98-5p hsa-miR-610 hsa-miR-939-5p hsa-miR-4713-3p hsa-miR-6885-3p hsa-miR-122b-3p hsa-miR-181b-5p hsa-miR-6876-3p hsa-miR-8070 hsa-miR-3928-3p hsa-miR-5681b hsa-miR-498-5p hsa-miR-4451 hsa-miR-5680 hsa-miR-4286 hsa-miR-766-3p hsa-miR-769-3p hsa-miR-3919 hsa-miR-197-3p hsa-miR-6730-5p hsa-miR-30e-3p hsa-miR-6133 hsa-miR-589-5p hsa-miR-18a-5p
hsa-miR-4524a-3p hsa-miR-7106-5p hsa-miR-212-3p hsa-miR-155-5p hsa-miR-3529-5p hsa-miR-5698 hsa-miR-4649-3p hsa-miR-6807-5p hsa-miR-362-3p hsa-miR-222-3p hsa-miR-5683 hsa-miR-3120-3p hsa-miR-1294 hsa-miR-107 hsa-miR-490-5p hsa-let-7g-5p hsa-miR-4533 hsa-miR-409-5p hsa-miR-29c-3p hsa-miR-1253 hsa-miR-4639-5p hsa-miR-4474-5p hsa-miR-4491 hsa-miR-6895-3p hsa-miR-1299
hsa-miR-513c-3p hsa-miR-106a-5p hsa-miR-203a-3p hsa-miR-6849-3p hsa-miR-365a-3p hsa-miR-4701-5p hsa-miR-6804-3p hsa-miR-519d-3p hsa-miR-1-3p hsa-miR-7977 hsa-miR-4667-3p hsa-miR-6788-5p hsa-miR-144-3p hsa-miR-3611 hsa-miR-6751-5p hsa-miR-4651 hsa-miR-5007-3p hsa-miR-6833-3p hsa-miR-218-5p hsa-miR-6515-3p hsa-miR-148b-3p hsa-miR-3650 hsa-miR-9500 hsa-miR-320a-3p hsa-miR-140-3p
hsa-miR-4644 hsa-miR-4306 hsa-miR-6765-3p hsa-miR-1285-5p hsa-miR-6833-5p hsa-miR-4789-3p hsa-miR-6820-5p hsa-miR-371b-5p hsa-miR-4768-5p hsa-miR-144-5p hsa-miR-138-5p hsa-miR-4482-3p hsa-miR-577 hsa-miR-7159-5p hsa-miR-545-3p hsa-miR-617 hsa-miR-658 hsa-miR-3116 hsa-miR-6746-5p hsa-miR-181d-5p hsa-miR-6890-3p hsa-miR-593-3p hsa-miR-4266
